Organism: Rattus norvegicus
Source: Gene Ontology annotations
Aspect: biological process
Evidence codes: ISO sequence orthology

Genes annotated directly (2):
- Slc7a2 (solute carrier family 7 member 2): acts upstream of or within, ISO
- Slc7a3 (solute carrier family 7 member 3): involved in, ISO

GO term: L-lysine import across plasma membrane
The directed movement of L-lysine from outside of a cell, across the plasma membrane and into the cytosol.
Identifier: GO:0097639
Synonyms: L-lysine import into cell
Parent terms: is a amino acid import across plasma membrane; is a L-lysine transmembrane transport
